Organism: Drosophila melanogaster
Source: FlyBase gene groups

Members (2):
- regucalcin (regucalcin)
- smp-30 (Senescence marker protein-30)

Gene group: Gluconolactonases (GLLAC)
Identifier: FBgg0001368
Parent terms: subgroup of Carboxylic ester hydrolases (CEBH)
